Factor: ztf-18 (C2H2-type domain-containing protein)
Species: Caenorhabditis elegans
Database: GTRD 18.06
Method: at least one ChIP-seq meta-cluster of the factor in the promoter, -1000 to +100 bp from the transcription start site

Bound genes (1271):
21ur-10279, 21ur-10291, 21ur-10560, 21ur-10927, 21ur-10941, 21ur-11355, 21ur-11359, 21ur-1139, 21ur-11705, 21ur-12279, 21ur-12759, 21ur-12930, 21ur-13029, 21ur-13202, 21ur-13268, 21ur-13318, 21ur-13429, 21ur-13616, 21ur-13751, 21ur-13979, 21ur-14513, 21ur-14724, 21ur-14806, 21ur-15024, 21ur-1894,
21ur-2888, 21ur-356, 21ur-4078, 21ur-4616, 21ur-5218, 21ur-5279, 21ur-5629, 21ur-5743, 21ur-6489, 21ur-6576, 21ur-6632, 21ur-6893, 21ur-7009, 21ur-789, 21ur-7925, 21ur-8477, 21ur-8627, 21ur-8844, 21ur-9016, 21ur-9042, 21ur-9818, aars-1, aat-3, abcf-3, acin-1,
aco-2, ags-3, agt-2, ahsa-1, ajm-1, aka-1, akap-17A, alg-2, algn-5, apb-1, app-1, aqp-9, arid-1, asna-2, atad-3, atf-6, atfs-1, atg-16.2, atp-1, atp-3, atx-2, B0205.1, B0205.9, B0212.t1, B0228.7,
B0244.t2, B0280.21, B0280.22, B0336.14, B0336.16, B0350.73, B0350.t1, B0361.13, B0393.10, B0432.10, B0454.14, B0454.20, B0454.22, B0454.25, B0491.t1, B0491.t2, B0523.6, bag-1, bmy-1, bop-1, btf-1, C01C4.5, C01G10.7, C01G8.1, C01G8.10,
C02B4.3, C02B4.8, C02B4.t1, C02B4.t2, C02D4.10, C02D4.8, C02D4.t1, C02F12.t1, C03A3.1, C03A3.8, C03A3.t1, C03B1.16, C03B8.3, C03F11.t1, C04A11.t1, C04C11.8, C04E7.7, C04E7.t1, C04G6.12, C05C9.t1, C05C9.t2, C05D2.16, C05G6.t1, C05H8.3, C06A1.9,
C06A5.3, C06A6.14, C06A6.2, C06B8.t1, C06B8.t2, C06G1.11, C06G1.t2, C06G1.t3, C07H6.2, C07H6.9, C08B11.13, C08D8.3, C08D8.6, C08F8.9, C09B9.80, C09B9.t1, C09E7.7, C10C6.8, C10F3.15, C11E4.8, C11E4.t1, C13F10.6, C14A11.9, C14B1.2, C14B9.13,
C14B9.14, C14B9.t1, C14B9.t2, C14F11.14, C14F11.16, C14F11.26, C14F11.29, C14F11.31, C14F11.t1, C14F5.10, C15C6.5, C15C6.t1, C16D9.11, C16D9.12, C16D9.t2, C16H3.3, C16H3.6, C16H3.t1, C18A11.13, C18A11.t1, C18A11.t2, C18B12.4, C18B12.9, C18D11.3, C18E9.5,
C18H7.16, C23G10.7, C24G6.10, C24G6.12, C24H10.4, C24H11.13, C24H11.2, C24H11.t1, C24H12.4, C25D7.18, C25F6.1, C25F6.23, C25F6.6, C25F6.t4, C26C6.12, C27A12.12, C27A12.t1, C27F2.9, C27H5.9, C27H6.5, C28A5.11, C28A5.12, C28A5.7, C28A5.t2, C28G1.2,
C28G1.9, C28G1.t1, C28G1.t4, C28G1.t5, C29E4.13, C32D5.11, C33B4.4, C33G3.12, C33G3.t2, C34B7.1, C34C12.2, C34C12.8, C34D10.1, C35E7.t1, C36E8.11, C37A2.t1, C39D10.1, C39D10.14, C39D10.t1, C40C9.6, C40C9.8, C40C9.t1, C40H5.13, C40H5.t1, C41C4.11,
C41C4.9, C43G2.30, C43G2.t1, C46C2.12, C46C2.8, C47D12.2, C48C5.t2, C51F7.3, C51F7.4, C52E12.t1, C52E4.8, C53B7.8, C53C7.t1, C53C7.t2, C54E4.10, C55A6.1, C55A6.10, C56G7.4, C56G7.t1, cap-2, cbp-1, ccch-3, cct-1, cct-8, ccz-1,
cdc-48.1, cdc-6, cdf-1, cdk-5, cdk-7, cec-5, ceh-2, ceh-38, cel-1, cept-2, cfim-1, chch-3, chin-1, chmp-7, chst-1, ciao-1, cids-2, clec-104, clh-5, clpp-1, clu-1, cmtr-1, cnk-1, cogc-2, cogc-4,
col-38, col-72, cox-4, cox-5A, cox-5B, cox-6B, cpar-1, cpg-1, cpsf-1, cpt-2, crt-1, ctf-4, cul-3, cul-4, cutl-23, cyc-1, cyc-2.1, cyk-7, cyn-1, cyp-43A1, D1009.7, D1009.t1, D1046.6, D1046.t1, D1073.2,
D1073.3, D2021.5, D2021.6, dad-1, dbt-1, ddp-1, dhs-2, dhs-8, dkc-1, DL2.1, DL2.2, dnc-1, dnj-14, dnj-19, dnj-28, dnj-29, dnj-9, dnsn-1, dpm-3, drr-2, dvc-1, dyn-1, E02C12.12, E03E2.2, E03E2.t1,
E03E2.t3, eat-16, ecps-1, eef-1A.1, eef-1A.2, eef-1B.1, eef-1G, eel-1, eelo-2, egg-1, ehbp-1, eif-2Bdelta, eif-3.C, eif-3.D, ekl-1, ekl-4, elmd-1, elof-1, emb-1, emb-4, enee-1, enpl-1, eor-2, epg-7, epg-8,
epn-1, erh-1, erm-1, exo-1, exos-8, F01D5.12, F01D5.14, F01G12.15, F01G12.t1, F02D10.11, F02D10.12, F02D10.t2, F02E8.4, F09B9.t2, F09E5.11, F09E5.18, F09E5.22, F09E5.3, F09E5.9, F11A10.9, F12D9.t2, F12D9.t4, F12F6.11, F12F6.17, F14B6.3,
F14B6.t1, F14B8.t1, F14F7.6, F14F7.t1, F15A8.15, F15A8.17, F15A8.t2, F15D3.t1, F15G9.8, F15G9.t1, F15G9.t2, F17A2.t1, F17E5.2, F17H10.8, F17H10.t1, F18C5.13, F18C5.t1, F18G5.t1, F19H8.6, F19H8.t1, F21C3.t1, F21D5.7, F22B3.16, F22B7.16, F22B7.t1,
F22D6.14, F22E12.10, F22E12.9, F22G12.t1, F23D12.t1, F23D12.t2, F25D1.11, F25E5.1, F25F6.2, F25F6.3, F25F6.t2, F25G6.9, F26E4.14, F26E4.16, F26F2.7, F26F4.14, F27C1.16, F27C1.17, F27C1.2, F27D4.4, F27D4.7, F28B4.1, F28D1.13, F28F8.11, F28F8.12,
F28F8.t3, F28F8.t4, F28H6.7, F28H6.9, F28H6.t1, F29B9.11, F29C4.12, F29C4.t1, F30H5.4, F31F7.5, F31F7.6, F32A11.1, F32A6.12, F32A6.t1, F32B4.t1, F32D8.13, F32E10.10, F33C8.7, F33C8.9, F33D11.15, F33D11.t2, F33G12.t1, F34H10.7, F34H10.t1, F35A5.10,
F35A5.8, F35A5.t1, F36A2.7, F36D4.10, F36D4.4, F36D4.t2, F36H1.13, F36H1.17, F38E1.6, F38E11.10, F38E11.14, F38E11.9, F38G1.5, F38G1.t1, F38G1.t2, F40B5.2, F41A4.3, F41A4.t1, F41D9.6, F41D9.t3, F41D9.t4, F42A10.11, F42A10.12, F42A10.5, F42A10.t2,
F42D1.t1, F42F12.14, F42F12.t1, F42H10.10, F42H10.17, F42H10.t1, F43C9.t1, F44A2.10, F44A2.t1, F44E2.8, F44E2.9, F44E5.4, F44E5.5, F44E7.17, F44E7.4, F44E7.9, F45G2.12, F45G2.t1, F46B6.15, F46G11.11, F46G11.19, F46G11.t1, F46G11.t2, F47E1.13, F47E1.t1,
F47G6.t1, F48A11.4, F49C5.14, F49C5.15, F49C5.t2, F49C5.t4, F52C9.10, F52C9.t1, F52E10.7, F52E10.t5, F52H2.10, F52H2.14, F52H2.5, F52H2.t1, F52H2.t2, F53F8.10, F53F8.t1, F54C9.12, F54C9.14, F54C9.16, F54C9.17, F54D11.4, F54E7.10, F54E7.11, F54G2.4,
F54H12.9, F55A11.10, F55A11.11, F55A11.13, F55F10.1, F55F3.8, F55F3.t1, F55F3.t2, F55F8.3, F55G7.6, F55G7.t1, F55G7.t2, F56F3.10, F56F3.11, F56F4.10, F56F4.t1, F56F4.t2, F57A10.2, F57B10.17, F59A7.8, F59C12.10, F59C12.11, F59C12.7, F59C12.9, F59C12.t2,
F59C12.t3, F59C6.15, F59C6.18, F59C6.19, famh-136, fbxb-58, fbxb-85, fbxl-2, fem-2, fip-1, fkb-1, fld-1, frpr-14, fust-1, gfi-3, gfrl-1, git-1, glit-1, glo-4, gmeb-1, gmps-1, gob-1, gpap-1, gss-1, gst-27,
H09I01.2, H27M09.5, H27M09.6, H35N09.t1, H35N09.t2, haf-3, hat-1, hcp-3, hex-3, his-37, hpr-17, hrpu-1, hrpu-2, hsp-3, hsp-60, hsr-9, hst-2, htz-1, idhb-1, idhg-1, idpp-5, ifet-1, iff-2, ift-81, ify-1,
ile-2, ima-1, ima-2, imb-1, imb-2, immt-1, imp-2, impt-1, ints-4, ints-9, ipla-6, jhdm-1, jmjd-1.2, jmjd-4, K01G5.10, K01G5.11, K02A4.4, K02A4.9, K02A4.t1, K02C4.2, K02C4.8, K02D7.8, K02D7.t1, K03H6.9, K03H6.t1,
K04A8.t3, K04F10.1, K04F10.3, K04G7.1, K05C4.8, K06G5.6, K07A1.19, K07A1.t1, K07C10.6, K07C5.13, K07C5.3, K07D4.2, K07E8.13, K07E8.7, K08F11.6, K08F11.7, K09A11.t1, K09C8.11, K09C8.t1, K09H11.16, K09H11.9, K10B2.4, K10B3.5, K10D2.5, K10H10.11,
K11E4.11, K11E4.t1, K11E4.t2, K11E4.t3, K11H12.12, K11H12.13, K11H12.8, K12H4.10, K12H4.5, K12H4.t1, kbp-4, kel-1, kel-3, kin-29, kin-35, klp-13, klp-18, knl-3, kvs-3, kxd-1, larp-1, lev-9, lgc-25, lgg-3, lig-4,
lin-23, lin-28, lin-35, lin-53, lin-54, lin-7, lin-9, linc-27, linc-92, lnp-1, lpd-9, lsm-7, lst-5, lst-6, M02F4.t1, M02F4.t2, M03C11.3, M04F3.2, M106.6, maa-1, malt-1, manf-1, mans-3, mask-1, mboa-7,
mcrs-1, mdf-2, mdt-19, mdt-22, mdt-6, mec-6, mekk-3, met-1, metl-1, mev-1, mfsd-13.1, mfsd-8.1, mics-1, mif-4, mig-5, mir-2214, mir-354, mir-51, mir-5549, mir-60, mir-8186.2, mir-90, misc-1, mlcd-1, mog-4,
mom-1, mpdu-1, mpz-3, mpz-5, mrck-1, mrpl-12, mrpl-23, mrps-21, mrps-35, mtcu-2, mtm-5, nas-10, nath-10, ndua-2, ndua-8, nduc-2, nduf-11, ndus-8, nduv-3, ndx-6, nfm-1, ngat-1, nhl-2, nhr-142, nhr-255,
nhr-47, nhr-48, nhr-79, nifk-1, nmat-2, nol-10, nol-58, npp-14, npp-15, npp-20, npp-3, npp-6, npp-7, npp-8, nra-2, nrde-2, nspc-17, nstp-10, ntl-11, nud-1, nuo-2, otub-1, pafo-1, paqr-1, par-2,
pbrm-1, pch-2, pck-2, pcn-1, pde-12, pdhk-2, pdi-1, pdi-6, pdp-1, perm-3, pfd-3, pfd-6, phip-1, phm-2, piit-1, pkc-3, pkhm-2, plrg-1, pnpt-1, pos-1, ppfr-1, ppgn-1, ppm-1.A, pqbp-1.2, prde-1,
prp-19, prp-40, prpf-4, psme-4, pus-1, R01H5.2, R01H5.t1, R03E1.t1, R03E1.t2, R04D3.t2, R04D3.t3, R04E5.9, R04F11.2, R04F11.5, R04F11.t1, R05H5.3, R06C1.10, R06C1.4, R06C1.8, R08D7.4, R10E11.10, R10E4.1, R11.t1, R11.t2, R11.t3,
R11B5.3, R11B5.t2, R12C12.13, R12C12.6, R12C12.7, R12E2.13, R13A5.7, R144.16, R148.3, rab-18, rab-5, rae-1, ran-1, ran-5, rbc-2, rbm-25, rbm-7, rbr-2, rde-12, rde-2, rde-3, rde-8, reps-1, rfc-4, rga-1,
rga-2, rga-3, rgs-5, rheb-1, rib-2, ril-2, rme-4, rnh-2, rom-5, romo-1, rpa-2, rpb-11, rpb-7, rpl-12, rpl-14, rpl-15, rpl-22, rpl-23A.2, rpl-3, rpl-35, rpl-37A, rpl-5, rpl-7A, rpn-2, rpn-9,
rpr-1, rps-12, rps-18, rps-19, rps-20, rps-23, rps-24, rps-28, rps-3, rps-3A, rps-4, rsl-24D1, rsp-1, rsp-2, rsr-1, rte-1, rte-2, rtw-5, ruvb-2, sap-140, sar-1, sas-5, scc-2, scpr-1, scyl-1,
sdha-1, sec-15, sec-3, sec-61.A, sec-61.B, sec-61.G, sel-10, serp-1.1, set-16, set-2, set-21, set-4, sftb-1, simr-1, sip-1, sir-2.1, ska-3, slc-25A42, slrp-1, sls-2.16, sls-2.18, sls-2.5, sly-1, sma-2, smr-1,
sms-2, sms-3, smu-1, sna-3, snpc-3.4, snr-4, snrp-3, snu-66, sor-3, spas-1, spat-3, spd-5, spig-12, spk-1, spp-26, spr-2, srd-44, sre-23, srh-16, srh-269, srh-89, sri-5, srpa-68, srpr-2.2, ssup-72,
str-138, sucl-1, suco-1, sup-28, sup-5, sup-7, supr-1, sws-1, swsn-3, swsn-6, swsn-7, syf-2, sym-3, sym-4, symk-1, syp-4, sys-1, szy-20, T01B4.7, T01B4.t1, T01C1.9, T01C1.t1, T02E1.9, T02G6.12, T02G6.t1,
T03E6.13, T03E6.t1, T03F7.14, T03F7.8, T03G6.t1, T04A8.17, T04A8.8, T04C10.7, T04C10.8, T04D3.t4, T06C12.16, T06D8.9, T06G6.13, T06G6.15, T07D10.t1, T07D3.12, T07H6.t1, T07H6.t2, T08B2.13, T08B2.t1, T09B4.t1, T09B4.t2, T10B5.3, T10B9.11, T10B9.12,
T13C5.6, T13H2.9, T14G11.1, T14G8.3, T15B12.t1, T18D3.t1, T19A6.1, T19B4.8, T19C3.11, T21B4.18, T21B4.t1, T22A3.11, T22A3.t1, T22F7.t1, T23G11.11, T23G11.12, T23H4.t1, T24B8.12, T24B8.22, T24B8.7, T24H10.1, T24H7.6, T25E4.3, T25E4.t1, T26A8.6,
T26C11.t1, T26G10.1, T27A1.1, T27A3.12, T27A3.9, T27A8.8, T28B4.14, T28B4.t1, T28C12.t1, T28D6.10, T28D6.13, T28D6.15, T28F2.1, T28F2.t1, tag-340, tag-65, tars-1, tasp-1, tbb-1, tctn-1, tebp-2, tftc-1, tif-1A, timm-17B.1, tin-9.1,
tmed-10, tomm-20, top-2, trap-1, trap-2, trap-3, tre-1, trr-1, try-3, ttc-7, tub-2, twk-10, twk-13, twk-5, tyr-3, ubc-6, ubxn-2, ucr-2.1, ucr-2.2, ufd-2, uggt-1, ugtp-1, unc-112, unc-132, unc-40,
unc-85, unc-94, usp-14, usp-4, usp28, vab-10, vha-18, vha-3, vig-1, vnut-1, vps-25, vps-4, vps-51, W01C9.6, W01G7.4, W02G9.9, W02G9.t1, W02H3.t1, W03B1.5, W03C9.9, W03F8.4, W03G11.t1, W03H9.2, W04C9.2, W04C9.6,
W04D2.14, W04D2.4, W04D2.7, W08A12.2, W08E12.7, W08G11.6, W09G10.t1, W10G11.t1, W10G11.t2, wapl-1, WBGene00008674, WBGene00195249, wip-1, wrt-3, wshc-2, wve-1, Y105C5A.1268, Y105C5A.1272, Y10G11A.92, Y110A2AL.t2, Y18D10A.3, Y22D7AL.10, Y22D7AL.17, Y22D7AL.6, Y22D7AL.t3,
Y22D7AL.t4, Y23H5B.10, Y23H5B.7, Y24D9A.10, Y24D9A.9, Y25C1A.8, Y34B4A.7, Y35H6.3, Y37B11A.3, Y37B11A.5, Y38A10A.10, Y38A10A.8, Y38E10A.22, Y38E10A.24, Y38E10A.31, Y38E10A.t1, Y38F2AL.10, Y38F2AL.12, Y38F2AL.8, Y38F2AR.14, Y38F2AR.16, Y39A1A.21, Y39A1A.22, Y39A1A.29, Y39A1A.t1,
Y39B6A.37, Y39B6A.43, Y39B6A.70, Y39B6A.77, Y39B6A.81, Y39B6A.t10, Y39B6A.t9, Y39E4B.6, Y39G10AR.24, Y39G10AR.26, Y39G8B.2, Y41D4B.4, Y41E3.459, Y43D4A.5, Y43D4A.t1, Y43D4A.t2, Y43F8C.22, Y4C6B.3, Y4C6B.t1, Y51A2D.13, Y51A2D.26, Y51A2D.38, Y51H4A.t4, Y51H7BR.9, Y51H7BR.t1,
Y51H7C.7, Y52B11A.3, Y53C10A.17, Y53C10A.18, Y53F4B.47, Y53F4B.48, Y54E10BR.2, Y54G11A.17, Y54G11A.2, Y54G2A.44, Y54G2A.45, Y54G2A.70, Y54G2A.t2, Y54G2A.t3, Y54G2A.t5, Y55F3AR.2, Y55F3BR.17, Y55F3BR.9, Y57E12AL.1, Y57E12AL.6, Y59A8B.24, Y59E1B.5, Y59E1B.t2, Y59E9AL.36, Y61A9LA.10,
Y62F5A.12, Y65A5A.26, Y65A5A.t4, Y69A2AR.36, Y69A2AR.37, Y69A2AR.t3, Y71D11A.7, Y71F9AL.2, Y71G12B.35, Y71H2AM.20, Y73B3A.21, Y73B6BL.283, Y73B6BL.t1, Y75B12B.11, Y75B12B.12, Y7A9D.66, Y7A9D.t3, Y82E9BR.30, Y82E9BR.t1, Y87G2A.1, Y87G2A.18, Y92C3A.9, Y92C3A.t2, Y94H6A.3, Y95B8A.13,
Y95B8A.t1, Y9C9A.111, ZC455.t1, ZC477.3, ZC581.14, zfp-1, zip-3, zip-4, ZK1067.10, ZK1067.t1, ZK1321.4, ZK185.9, ZK265.10, ZK484.6, ZK484.9, ZK507.t1, ZK563.8, ZK563.t1, ZK593.13, ZK593.14, ZK617.10, ZK617.14, ZK617.t1, ZK622.4, ZK622.8,
ZK622.t1, ZK643.9, ZK678.11, ZK678.t1, ZK783.8, ZK783.t1, ZK816.3, ZK816.8, ZK816.9, ZK829.7, ZK899.10, ZK899.9, ZK899.t1, ZK970.11, ZK973.8, ZK994.11, ZK994.7, ZK994.9, ZK994.t1, ZK994.t2, ztf-7
